# digestive tract morphogenesis (GO:0048546)

Organism: Caenorhabditis elegans
Source: WormEnrichr library GO Biological Process 2018
Set type: genes annotated to a Gene Ontology biological process

Genes (31):
- apr-1 (Adenomatous polyposis coli protein;Adenomatous polyposis coli protein-related protein 1)
- dsh-2 (DiSHevelled related)
- efl-1 (E2F/DP family winged-helix DNA-binding domain-containing protein)
- egl-15 (Myoblast growth factor receptor egl-15;receptor protein-tyrosine kinase)
- eps-8 (SAM domain-containing protein;SH3 domain-containing protein)
- frk-1 (Fer-related kinase 1)
- hda-1 (Histone deacetylase 1)
- hmp-2 (Armadillo/beta-catenin-like repeat protein;Beta-catenin-like protein hmp-2)
- let-413 (PDZ domain-containing protein;Protein Scribble homolog let-413)
- let-418 (Protein let-418)
- lin-35 (Retinoblastoma-like protein homolog lin-35)
- lin-36 (Protein lin-36)
- lin-37 (uncharacterized protein)
- lin-53 (putative histone-binding protein lin-53)
- lit-1 (Serine/threonine kinase NLK)
- mes-1 (Protein mes-1)
- mig-14 (Protein wntless homolog)
- mig-5 (Segment polarity protein dishevelled homolog mig-5)
- mom-1 (Protein-serine O-palmitoleoyltransferase porcupine)
- mom-2 (Protein mom-2)
- mom-4 (Mitogen-activated protein kinase kinase kinase mom-4)
- mom-5 (Protein mom-5)
- oma-1 (CCCH-type zinc finger protein oma-1)
- pha-1 (F-box domain-containing protein;FTH domain-containing protein)
- src-1 (Tyrosine protein-kinase src-1)
- sup-37 (C2H2-type domain-containing protein)
- ubc-18 (Ubiquitin-conjugating enzyme E2 ubc-18)
- umps-1 (Orotidine 5'-phosphate decarboxylase)
- vang-1 (Vang-like protein)
- wrm-1 (Armadillo repeat-containing protein wrm-1)
- wts-1 (Serine/threonine-protein kinase WARTS homolog)
